XFE progeroid syndrome
Homo sapiens, Alliance of Genome Resources disease annotations

A progeroid syndrome that is characterized by aged bird-like facies, lack of subcutaneous fat, dwarfism, cachexia and microcephaly and that has material basis in homozygous mutation in the ERCC4 gene on chromosome 16p13.

Identifier: DOID:0060590
Synonyms: XFEPS; XPF-ERCC1 Progeroid Syndrome
Parent terms: is a xeroderma pigmentosum; is a autosomal recessive disease; is a progeroid syndrome; is a Cockayne syndrome
Evidence codes: IAGP association of genotype and phenotype; IEA electronic annotation

Associated genes (2):
- ERCC1 (ERCC excision repair 1, endonuclease non-catalytic subunit): implicated via orthology, IEA based on Ercc1 (Mmu)
- ERCC4 (ERCC excision repair 4, endonuclease catalytic subunit): implicated, IAGP
